Organism: Danio rerio
Source: Gene Ontology annotations
Aspect: molecular function
Evidence codes: IEA electronic annotation

Genes annotated directly (2):
- far1: enables, IEA
- si:dkey-97m3.1 (si:dkey-97m3.1): enables, IEA

GO term: alcohol-forming long-chain fatty acyl-CoA reductase (NADP+) activity
Catalysis of the reaction: a long-chain fatty acyl-CoA + 2 H+ + 2 NADPH = a long-chain primary fatty alcohol + CoA + 2 NADP+. A long-chain fatty acid has an aliphatic tail containing 13 to 22 carbons.
Identifier: GO:0102965
Parent terms: is a oxidoreductase activity, acting on the aldehyde or oxo group of donors, NAD or NADP as acceptor
